Organism: Caenorhabditis elegans
Source: Gene Ontology annotations
Aspect: biological process
Evidence codes: IBA biological aspect of ancestor

Genes annotated directly (1):
- nck-1 (NCK (Non-Catalytic region of tyrosine Kinase) adaptor protein family): involved in, IBA

GO term: positive regulation of endoplasmic reticulum stress-induced intrinsic apoptotic signaling pathway
Any process that activates or increases the frequency, rate or extent of an endoplasmic reticulum stress-induced intrinsic apoptotic signaling pathway.
Identifier: GO:1902237
Synonyms: positive regulation of apoptosis in response to ER stress; positive regulation of apoptosis triggered by ER stress; positive regulation of endoplasmic reticulum stress-induced apoptosis; positive regulation of ER stress-induced apoptosis; positive regulation of intrinsic apoptotic signaling pathway in response to endoplasmic reticulum stress; positive regulation of intrinsic apoptotic signaling pathway induced by endoplasmic reticulum stress
Parent terms: is a regulation of endoplasmic reticulum stress-induced intrinsic apoptotic signaling pathway; is a positive regulation of response to endoplasmic reticulum stress; is a positive regulation of intrinsic apoptotic signaling pathway
Regulates: positively regulates intrinsic apoptotic signaling pathway in response to endoplasmic reticulum stress
